Disease: autosomal dominant nocturnal frontal lobe epilepsy 5
Species: Danio rerio
Database: Alliance of Genome Resources disease annotations
Description: An autosomal dominant nocturnal frontal lobe epilepsy that has material basis in heterozygous mutation in the KCNT1 gene on chromosome 9q34.
Identifier: DOID:0060686
Synonyms: ENFL5; Epilepsy, Nocturnal Frontal Lobe, 5; Epilepsy, Nocturnal Frontal Lobe, Type 5
Parent terms: is a autosomal dominant nocturnal frontal lobe epilepsy
Evidence codes: IEA electronic annotation

Associated genes (2):
- kcnt1b (potassium sodium-activated channel subfamily T member 1b): implicated via orthology, IEA based on KCNT1 (Hsa)
- kcnt1a (potassium sodium-activated channel subfamily T member 1a): implicated via orthology, IEA based on KCNT1 (Hsa)
